Organism: Candidozyma auris
Source: Gene Ontology annotations
Aspect: cellular component
Evidence codes: IEA electronic annotation

Genes annotated directly (1):
- B9J08_002403: located in, IEA

GO term: static microtubule bundle
A microtubule bundle that has a constant length, and in which microtubule sliding does not take place.
Identifier: GO:0099070
Parent terms: is a microtubule bundle
